N-acetylglucosamine transmembrane transporter activity
Xenopus laevis, Gene Ontology annotations

Enables the transfer of N-acetylglucosamine from one side of a membrane to the other. The D isomer of N-acetylglucosamine is a common structural unit of glycoproteins in plants, bacteria and animals; it is often the terminal sugar of an oligosaccharide group of a glycoprotein.

Identifier: GO:0015572
Synonyms: D-GlcNAc transmembrane transporter activity; N-acetyl-D-glucosamine transmembrane transporter activity; N-acetylchitosamine transmembrane transporter activity
Parent terms: is a carbohydrate derivative transmembrane transporter activity
Aspect: molecular function
Evidence codes: ISS sequence or structural similarity

Genes annotated directly (1):
- unc93a.2.L (unc-93 homolog A gene 2 L homeolog): enables, ISS
